Gene set: PMC9528698-NIHMS1835045-supplement-Supp Table 44 17.Xlsx-Control TTN-Gene TTN
Species: Homo sapiens
Database: Enrichr library Rummagene kinases
Study: PMC9528698
Set type: gene sets mined from supplementary tables of open-access papers
Resource: https://rummagene.com/

Genes (132):
- CTSB (cathepsin B)
- IER3 (immediate early response 3)
- IFITM2 (interferon induced transmembrane protein 2)
- EPB41L3 (erythrocyte membrane protein band 4.1 like 3)
- CLEC10A (C-type lectin domain containing 10A)
- HIVEP3 (HIVEP zinc finger 3)
- PTPRJ (protein tyrosine phosphatase receptor type J)
- S100A9 (S100 calcium binding protein A9)
- PNP (purine nucleoside phosphorylase)
- ACTG1 (actin gamma 1)
- GALM (galactose mutarotase)
- HSPA5 (heat shock protein family A (Hsp70) member 5)
- PPA1 (inorganic pyrophosphatase 1)
- PTPN2 (protein tyrosine phosphatase non-receptor type 2)
- CD209 (CD209 molecule)
- CLEC7A (C-type lectin domain containing 7A)
- RGS1 (regulator of G protein signaling 1)
- S100A4 (S100 calcium binding protein A4)
- FTH1 (ferritin heavy chain 1)
- ANKRD13D (ankyrin repeat domain 13D)
- FSIP1 (fibrous sheath interacting protein 1)
- OSM (oncostatin M)
- ENO1 (enolase 1)
- LST1 (leukocyte specific transcript 1)
- PTMA (prothymosin alpha)
- THBS1 (thrombospondin 1)
- CTSV (cathepsin V)
- ABCG1 (ATP binding cassette subfamily G member 1)
- RHOU (ras homolog family member U)
- PLAUR (plasminogen activator, urokinase receptor)
- FPR1 (formyl peptide receptor 1)
- TIAM1 (TIAM Rac1 associated GEF 1)
- MILR1 (mast cell immunoglobulin like receptor 1)
- RCC1 (regulator of chromosome condensation 1)
- IGSF6 (immunoglobulin superfamily member 6)
- IFITM3 (interferon induced transmembrane protein 3)
- FAM20A (FAM20A golgi associated secretory pathway pseudokinase)
- SLC22A16 (solute carrier family 22 member 16)
- SPP1 (secreted phosphoprotein 1)
- P4HB (prolyl 4-hydroxylase subunit beta)
- PCNX1 (pecanex 1)
- THEMIS2 (thymocyte selection associated family member 2)
- APOD (apolipoprotein D)
- FTL (ferritin light chain)
- ST8SIA4 (ST8 alpha-N-acetyl-neuraminide alpha-2,8-sialyltransferase 4)
- HSP90B1 (heat shock protein 90 beta family member 1)
- SLC16A10 (solute carrier family 16 member 10)
- PLTP (phospholipid transfer protein)
- TMSB4X (thymosin beta 4 X-linked)
- HPGDS (hematopoietic prostaglandin D synthase)
- CR1 (complement C3b/C4b receptor 1 (Knops blood group))
- ARL4C (ARF like GTPase 4C)
- GRIK1 (glutamate ionotropic receptor kainate type subunit 1)
- ADGRE5 (adhesion G protein-coupled receptor E5)
- MKRN3 (makorin ring finger protein 3)
- PPIB (peptidylprolyl isomerase B)
- SDF2L1 (stromal cell derived factor 2 like 1)
- MGP (matrix Gla protein)
- CHST15 (carbohydrate sulfotransferase 15)
- PIM1 (Pim-1 proto-oncogene, serine/threonine kinase)
- C1R (complement C1r)
- TNFRSF19 (TNF receptor superfamily member 19)
- FCGR3A (Fc gamma receptor IIIa)
- ZFP36 (ZFP36 zinc finger CCCH-type)
- LDHA (lactate dehydrogenase A)
- CLIC1 (CLIC family member 1)
- NAMPT (nicotinamide phosphoribosyltransferase)
- PDIA4 (protein disulfide isomerase family A member 4)
- HSP90B2P (heat shock protein 90 beta family member 2, pseudogene)
- EIF4G3 (eukaryotic translation initiation factor 4 gamma 3)
- CORO1A (coronin 1A)
- ABLIM3 (actin binding LIM protein family member 3)
- KIFC3 (kinesin family member C3)
- CD300A (CD300a molecule)
- CREM (cAMP responsive element modulator)
- SLC2A14 (solute carrier family 2 member 14)
- VCAN (versican)
- S100A8 (S100 calcium binding protein A8)
- PLSCR1 (phospholipid scramblase 1)
- HIVEP1 (HIVEP zinc finger 1)
- MPP1 (MAGUK p55 scaffold protein 1)
- NEURL2 (neuralized E3 ubiquitin protein ligase 2)
- KNL1 (kinetochore scaffold 1)
- FKBP2 (FKBP prolyl isomerase 2)
- PRKCA (protein kinase C alpha)
- SRGN (serglycin)
- ENTPD1 (ectonucleoside triphosphate diphosphohydrolase 1)
- FCGR3B (Fc gamma receptor IIIb)
- SGSH (N-sulfoglucosamine sulfohydrolase)
- SLC49A3 (solute carrier family 49 member 3)
- NR4A1 (nuclear receptor subfamily 4 group A member 1)
- TP53TG5 (TP53 target 5)
- CR1L (complement C3b/C4b receptor 1 like)
- RASGRP3 (RAS guanyl releasing protein 3)
- ACTB (actin beta)
- GLIPR2 (GLI pathogenesis related 2)
- LMNA (lamin A/C)
- SENP1 (SUMO specific peptidase 1)
- DUSP1 (dual specificity phosphatase 1)
- VPS9D1 (VPS9 domain containing 1)
- CD14 (CD14 molecule)
- LRP1 (LDL receptor related protein 1)
- MNS1 (meiosis specific nuclear structural 1)
- CTSL (cathepsin L)
- CD44 (CD44 molecule (IN blood group))
- S100A6 (S100 calcium binding protein A6)
- HIF1A (hypoxia inducible factor 1 subunit alpha)
- JUNB (JunB proto-oncogene, AP-1 transcription factor subunit)
- LILRA5 (leukocyte immunoglobulin like receptor A5)
- SLC2A3 (solute carrier family 2 member 3)
- TFRC (transferrin receptor)
- ADGRE2 (adhesion G protein-coupled receptor E2)
- TIMP1 (TIMP metallopeptidase inhibitor 1)
- JAK3 (Janus kinase 3)
- PFN1 (profilin 1)
- FCGBP (Fc gamma binding protein)
- PLAU (plasminogen activator, urokinase)
- NEDD9 (neural precursor cell expressed, developmentally down-regulated 9)
- TYMP (thymidine phosphorylase)
- RGS2 (regulator of G protein signaling 2)
- RPL13A (ribosomal protein L13a)
- PLA2G2A (phospholipase A2 group IIA)
- SH3BGRL3 (SH3 domain binding glutamate rich protein like 3)
- TGFBI (transforming growth factor beta induced)
- NCKAP5 (NCK associated protein 5)
- CCL2 (C-C motif chemokine ligand 2)
- SH3RF3 (SH3 domain containing ring finger 3)
- MARCO (macrophage receptor with collagenous structure)
- SAMSN1 (SAM domain, SH3 domain and nuclear localization signals 1)
- HBEGF (heparin binding EGF like growth factor)
- C7 (complement C7)
- FCER1G (Fc epsilon receptor Ig)
